# rfxap

Organism: Homo sapiens
Source: Harmonizome dataset GeneRIF Biological Term Annotations
Set type: biological term
Association: gene-biological term associations from literature-supported statements describing functions of genes
Measurement: association by literature curation

regulatory factor X-associated protein. Major histocompatibility (MHC) class II molecules are transmembrane proteins that have a central role in development and control of the immune system. The protein encoded by this gene, along with regulatory factor X-associated ankyrin-containing protein and regulatory factor-5, forms a complex that binds to the X box motif of certain MHC class II gene promoters and activates their transcription. Once bound to the promoter, this complex associates with the non-DNA-binding factor MHC class II transactivator, which controls the cell type specificity and inducibility of MHC class II gene expression. Mutations in this gene have been linked to bare lymphocyte syndrome type II, complementation group D. Transcript variants utilizing different polyA signals have been found for this gene. [provided by RefSeq, Jul 2008] (NCBI Entrez Gene Database, 5994)

Genes (3):
- RFX5 (regulatory factor X5)
- RFXANK (regulatory factor X associated ankyrin containing protein)
- RFXAP (regulatory factor X associated protein)
